Gene list: East co-ordinate of home location 22702 raw
Species: Homo sapiens
Database: Enrichr library UK Biobank GWAS v1
Set type: genes mapped to variants associated with a trait
Resource: https://www.ukbiobank.ac.uk/tag/gwas/

Genes (575):
POM121L12, TBL1XR1, IL1RAPL2, SLC14A2, ERCC5, FILIP1, ARID1B, LINC02691, KIF13B, ST14, LGR4, ZBTB7C, RUNX1, ARHGEF28, SGCZ, SLITRK5, OR5W2, ACACB, OR8U3, TPP2, KNCN, FSTL5, ANO1, TSC22D1, QSER1,
PNKD, DNAJC13, TBC1D1, NKX2-5, TWIST2, GPAM, TUBA3C, CDCA7L, MAP7D2, ZNF697, LDOC1, ATP5MC2, GPRIN3, PTGFR, STPG2, PDZD2, RTL1, ATP8B1, IGSF5, SLC1A4, AWAT2, GASK1A, HMCN1, PEBP4, DIRC3,
TOP1MT, BRIP1, CTNND2, RBM24, OTUD4, GRID1, THUMPD2, SNX6, BCCIP, MOCS1, XYLT1, UMAD1, CATSPERE, TNRC18, GPR52, ZWINT, ADCY2, CNTN6, H2BW2, COL22A1, CD83, KCNK3, OLIG1, CCN3, NTRK3,
RIMS1, STT3B, NRP1, SEMA3E, MSI1, POM121L2, WNT4, HS3ST3A1, GATA3, SLC35D4, HYDIN, ARHGAP6, RBFOX1, CEP44, KIAA1671, RAB38, PHF21B, PEDS1, PITX2, CDH2, ONECUT1, CDK6, TRHR, RALGAPA2, LSAMP,
C8orf17, CA8, EPC2, HTR2C, ASIC2, SIK1, USP24, CCAR1, CAPNS2, GRP, ITGA4, ARHGEF4, OR1M1, DDX60L, IL1RAPL1, MCAT, ROBO2, CCPG1, BCL11A, ACTRT1, PRR23E, OTOL1, TPRKB, PCBD1, ADRA1B,
ZZEF1, IGFN1, DNAJC15, RNF144B, NUP35, DDX3X, KCNN2, AP5B1, SLC26A5, HIKESHI, YAF2, RPS20, CSTF2, EIF2B5, GBE1, PDZRN3, KCNH8, MAP4K3, ELFN1, MAP2K1, GRM7, CSTF2T, RELN, ABHD12B, ISX,
TRIQK, RBM11, KCNIP4, SLC10A2, TLR4, SPRYD3, KIAA1549L, MAGI1, NTM, DPH1, TENT5D, NVL, EPHA5, SLC38A4, TRAM1L1, CEP192, DYNLRB2, AGTR2, OSGIN2, PPIP5K2, FGF13, MEF2A, IRX1, CAPN13, ZNF385D,
PITRM1, PDE8B, PKHD1, MTPN, OR4A15, PAWR, PREX2, ADGRB3, SOX11, SORCS1, COMMD1, ZNF521, CPEB2, KLF4, ALMS1, CPEB4, SLC16A7, CCDC178, SOS2, NAV2, LRATD1, EPHA7, EIF4EBP2, RBFOX2, SIAH3,
PARD3, FBXO15, NOMO1, TGFA, YTHDF1, AASDHPPT, CSMD1, MKLN1, ATR, SLC22A2, DGKB, OTOGL, MTF2, ATL3, NCAM2, DISP3, TBL1X, ZFPM2, KCNQ1, MGST2, GPR65, TNFAIP6, EPB41L3, CCZ1B, MRGPRX3,
SLC25A26, SCN1A, PTPRG, CNGB3, LRFN4, TSHZ2, ACVR2A, BMPER, GATA1, SLC18A1, PCDH11X, FAM47A, TTC17, GRIA3, GRIK1, TIMM8A, FBLN7, GPBP1, PTP4A2, PKIA, TRPC7, EIF3E, COXFA4, HS3ST4, FBXL4,
CSMD3, GABRG3, ADGRA3, CLXN, ZNF691, ITPR1, MBD2, AP5Z1, DIAPH3, CACNA1A, FOXP2, GOLGA8A, CREB5, SLC35A3, MAGI2, PCYT1A, EIF2AK1, PLXNC1, TMEM72, KLHL32, KSR2, TTC28, KCNK5, TPK1, LINC02914,
RNF157, SRGAP1, RNF2, MDGA2, CRABP1, NCKAP1, NPAS3, ZNF18, INPP4B, PIK3C3, FCRL5, SLC30A8, NDFIP2, SFSWAP, CSF1, MGAT5B, LMO3, LMF2, BTC, GJD2, CDH6, KLF13, PDGFRA, CEP83, GCNT1,
CYP4V2, SI, TENM2, ATP9B, OTOP1, COL24A1, TAFA2, DUSP26, ZNF606, SCIN, PCDH7, CDH9, FGF9, PCDH18, EFNA5, ABCG2, NFATC2, ODF2, ZNF644, MLH1, SH3KBP1, PACRG, RGS7, BUD13, SLCO5A1,
AUTS2, GAS8-AS1, ARX, MEAK7, EN1, THSD7A, GDF6, EVC2, UFM1, MSC, AUH, ZBTB32, MASP1, VPS37B, RBM26, CHCHD6, FERMT1, ATXN3L, ACER2, SUMF1, ZIC3, OR10H4, ZFP42, TNFRSF14, HDAC9,
NSUN3, OR5AK2, CDON, LHX3, TRIM36, WRAP73, SPANXB1, TCERG1L, EXOC6B, SPRED1, PLXDC2, ZBBX, SLC9A9, NELL1, AIPL1, SFXN5, PPP3CA, ATP6AP1L, MCPH1, SSX2IP, RPS29, SCUBE1, SLC26A3, SGCG, C1orf94,
GRIK2, KIFAP3, NRIP1, CDK8, CLINT1, PLAGL1, WNT11, OR5P3, OR10J3, SACK1H, CPO, ZNF431, UPP2, ADD2, FRMPD4, NRG1, WT1, GALNT13, SETMAR, SEPTIN7, EVI5, MYO18B, CAMTA1, PEX7, PDK4,
NADSYN1, CPXCR1, HLA-DRB5, LINGO2, KLHL1, PUDP, RIPOR2, SLC35B3, LSR, DPYSL3, RERGL, KHDRBS2, PIR, ZNF620, ALDH3B2, SEPTIN6, MYO5A, AGAP1, PLEKHG1, TTYH1, CCNG2, HS3ST1, CCDC3, HMX3, TRIP12,
IQCB1, TUSC1, ETAA1, MYOM3, SDHAF3, MYO10, BICRAL, LHFPL4, MYOF, KCNH5, SPOCK1, KCNE4, TOM1L1, PEX2, EFCAB14, CADM2, MRPL39, GRIK1-AS2, ST6GALNAC3, DIRAS2, ACKR3, MEX3C, TOR4A, PRG4, BCL11B,
VCX3A, AGRN, ST8SIA4, PTPN5, ACTN2, KDM4C, BHLHE40, METTL4, N4BP2L2, JRKL, POU6F2, NFYA, NRXN3, RAPGEF1, GEMIN8, GNA11, DDAH1, ELMOD2, RNF111, LY9, USH2A, NEK10, NRN1, G3BP2, TDRP,
KCNA4, SLITRK2, TNC, PARD3B, GPR158, SNX5, IRX5, PRKCA, ANAPC4, DNAH5, BRMS1L, SYPL1, KRABD3, FBP2, SPOP, TMEM185B, HS3ST5, DAB2IP, CLIP4, NSDHL, SLC35F1, P2RY10, PLCB1, GALR1, GARIN6,
PAMR1, SPOCK3, RUNX2, KLHL29, RCN1, PPP1R12C, TXNRD1, IQCJ-SCHIP1, DHX35, TNFSF11, SFMBT1, FMR1, ASXL1, RAB27A, CADM1, FAM181B, TOMM7, DACH2, LINC01550, ACER1, ADAM12, CCDC85A, REG3G, CTNNA3, TPRG1,
CD109, NSUN2, MAP9, C1QTNF9, MTX2, TRIML1, NRSN1, EIF5, KCNT2, KRT73, MYRIP, PSAT1, TUBA3E, TDRD3, CA10, RGS10, C1orf21, CPAP, EYA1, NEGR1, PTPRD, OLA1, SH3BGRL, ZCCHC7, CYTH4,
OTOR, ADRA1D, WDPCP, AGL, GPC5, BAD, KIRREL3, DNER, TMEM108, MAST2, ARHGAP42, UQCRFS1, GRAMD4, GPR75-ASB3, GALNTL6, SLC15A5, FBF1, ETS1, DMD, SATB2, SNRNP40, CCDC18, TLE4, CDK17, MROH9
